Organism: Homo sapiens
Source: Harmonizome dataset DISEASES Text-mining Gene-Disease Association Evidence Scores
Set type: disease
Association: gene-disease associations from automated text-mining of biomedical literature
Measurement: association by text-mining

Genes (634):
NOD2 LCA10 ATG16L1 MPO CRP TNF IL1B CD79A LTF DLG5 IRGM TPMT CD4 NKX2-3 TLR4 SEL1L SLC22A4 ALB SLC22A5 TNFSF15 IL10 MUC2 CXCL8 PRTN3 ICAM1
TP53 IL23R BPI MYO9B CTSG IL1RN ALPG ALPP ALPL LYZ IL6 NOD1 STAT3 ACADS TAC1 PTGS2 MADCAM1 IL2 RNF186 TLR2 CD68 PTPN2 MICA ABCB1 TPM1
ITM2B IL2RA ITGA4 DEFA5 TBX21 S100A12 APOLD1 POMC HLA-C PSMG1 FOXP3 GP2 SOD2 OCLN TLR5 ITGAM DEFA6 CAT PNN CAMKV IL13 ELANE IL17A CCNY NR1I2
MIF IL22 TGFB1 TNFRSF1B ECM1 IL4 LCT S100A9 TFF3 PPARG NFKB1 MUC3A SELL ALPI KRAS SPINK4 NPS ORMDL3 CCR6 CCL20 STAT4 MST1 AQP8 FKBP15 CIBAR2
STAT6 CARD9 F5 CXCR3 IL17REL DEFB4A PTPN22 SERPINC1 MBL2 BTNL2 MRAP TRAC VIP HLA-B CLDN8 CTLA4 CXCL10 CXCL5 IL21 UCN CDH1 IL1A TACR1 CLDN1 RNASE3
IL18 MUC19 NR3C1 IL10RA HRAS CD80 A1BG IFITM3 CD40 OTUD3 OR5V1 VPS26B ABHD3 HMGB2 MLH1 TRBJ2-5 NRAS NOS2 CSN1S1 MICB SELE CCL25 TLR9 MMP3 F2
SLC6A14 CD86 IL33 SELP LACC1 CLDN7 HNF4G ITGAL IL22RA1 IL17F VCAM1 CHST2 TJP1 NFKBIA FASLG CATSPER3 BGLAP JAK2 HLA-DRB1 F13A1 SOCS3 STAT1 CD19 LAMB1 PARD3
MMP9 MSH2 INAVA PYY CARD8 ACD MMP7 DEFB104B RAVER2 ICAM3 RAG2 DUOXA2 DNAJB5 FGF2 FGF7 TIMP1 MTHFR MMP1 IL1R2 SLC26A3 KLRB1 IL18RAP NCAM1 KLRK1 ZNF365
RER1 SLC11A1 PSKH1 TRAIP DEFB114 HLA-A CXCL9 MLN MYD88 NAT2 ICAM2 PROS1 CD44 SEC16A MEP1A EBI3 REG3G TACR2 IL15 DNM2 TF ICOSLG PTPRN2 RORC MAST3
DAGLB TST HERC2 GPX1 FUT4 MORC4 MORN2 GPX5 ARPC2 IL18R1 GPX4 HSF2 P2RY13 C10orf67 EYA4 GNA12 IRF5 EXOSC1 HP CCL11 ITGAE SERPINA1 GOT2 NT5C P4HA2
VDR HPR CCR9 GATA3 CLDN4 CD40LG UBE4A FZD5 BLTP1 CD55 REEP6 GOT1 CXCR1 CXCR2 CDKN2A IRAK3 PLA2G1B CD83 EPX PTGER4 CLDN3 IL10RB LYRM4 REL MUC5B
CARD17P PTPN12 IFITM1 REG3A MS4A3 HLA-E MUC4 CCR5 SBNO2 CASP3 TOLLIP SLU7 F2RL1 TFF1 ASAH2 MED28 TREM1 CXCL2 CD69 HELB CXCL1 BTN3A3 PTPRS ITPA HSPD1
RIPK2 SLC15A1 ULK2 ENPP7 HLA-DRB4 CCR7 CABIN1 PCNA GNPTAB IL18BP PLA2G2E LTA CMA1 CCL2 FERMT1 NEU2 VEGFA GSTA1 TLR3 RUNX3 PTPRD CD1D NQO1 PPP3R2 MMP2
SUSD6 IL11 RTP1 PKM SST IFNG LCN2 SI PRDM1 DEFA3 LRATD1 ZFP90 GUSB SAMD14 NELFCD TLR1 TNFRSF1A CCL3 EZH1 PSD ENO1 KNG1 GBGT1 HECA PTPN11
FTL RAB7A FTH1 CCL21 CX3CL1 SAA1 FILIP1 XBP1 JUN ABCF2 IL32 PCLAF ITGB2 CALCA FKBP4 IL16 MIR146A SPMIP8 GSTA3 GZMB GSTA2 GSTA4 WASHC4 S1PR1 CD5
ADAD1 CEACAM6 MIR19A DEFB1 GGT1 MST1R ACAP1 RETNLB OVGP1 CDHR2 HSD17B10 CCL26 VNN1 NCF4 F3 CLDN12 KHDRBS3 TFF2 GNAI2 SLC9A3 PINX1 ANXA1 MUC6 LEP DUSP11
CLDN14 CRH NFKBIZ TRIM31 SLPI VWF CXCL12 NDRG4 TFRC ACSM3 CD276 FGF10 MIR21 RHOD GZMA ZMIZ1 CCR3 IFNB1 JAK3 CXCL6 NAT1 IGHD3-10 PLG CD27 S100Z
FLOT1 BSG CSF2 ESAM KCTD7 CLDN2 TRNAU1AP PTH BAX IL20RB TBXAS1 KLK1 TUFM MIR192 NTS PRF1 PER1 PPP1R14A CLEC2D CCDC33 IRF1 CCL8 OTUD4 FAF2 LY96
TRPV1 CA2 HMOX1 DECR1 IFNA1 CHGA S100A8 GSTM1 SLC16A1 OR10T2 CD209 SEMA5A GNG11 ABCB8 TRAF5 MUC1 HMGB1 NELL1 REEP5 GSDMB TSLP BCL2L1 RNF216 REG4 UBE2L3
DKK4 REG1A PGLYRP4 B3GAT1 NLRP3 GLG1 OTUD4P1 CDX2 NIT2 SRPRA APC CRHR1 AQP10 F8 TNFRSF11B BAZ1A ALOX5 PPBP CHI3L1 WNT5B SIGIRR DNTT HSPA4 KPNA4 TNFRSF6B
MMP28 MEFV CD163 OR4F29 CLDN18 FCGBP GSTT1 GSTT4 ATP1A1-AS1 PPIE SOS2 PSMB10 ODC1 OR10A4 NOL3 TTR RPL7P32 IDO1 ATG14 AREG PSME2 P2RX5 PKLR CYLD FHIT
HNF4A IL4R ADSL CEACAM8 PRRC2A AZU1 IL20RA ORM1 GAST FCGR2A KCNN4 RPL26L1 FUT8 ADAM17 SERPINE1 CCN2 P2RY6 IGF1 RPL26 HLA-G BRINP3 PHACTR3 ELAVL3 SPART NOTCH1
DERL3 HBA2 FUT7 DMBT1 SPHK1 LGALS3 MYLK CDKN1A SERPINA4 TNFAIP3 MMP19 PDIA4 PGF LILRA2 CALCOCO2 PTGS1 CHRNA4 MBTPS1 ACAT2 HNRNPAB IL13RA2 UCP1 CPB2 HBA1 MIR191
MED13L PLEK2 MIEN1 CX3CR1 IFI35 RARRES2 BSN PPP2R5E C19orf33 CD34 PTGDR2 LBP LTB4R CXCL11 PLBD2 BEST4 SETD1A CFLAR MDH2 AKT1 CLDN5 TLR6 ANKRD55 FIS1 IRF6
DVL2 RAB13 IL2RB NGFR THBD MMP10 NLE1 IL23A MMP26 TCERG1L B2M FAM107A PGLYRP2 ATG10 MLNR PIK3R4 PGLYRP3 RETN CCND1 DNMT3B RAB12 MMP12 LRP6 CFB ACAT1
NFATC2 MUC12 TNC HDGF IL7 COL1A2 MSH6 KMT5B SAMSN1

Gene list: ulcerative colitis
A colitis that is predominantly confined to the mucosa located_in colon and includes characteristic ulcers, or open sores. (Human Disease Ontology, DOID_8577)
